Gene set: SIG-M5
Species: Homo sapiens
Database: Harmonizome dataset COSMIC Cell Line Gene CNV Profiles
Description: disease: leukemia, acute monocytic (Cell Line Ontology, CLO_0009016)
Set type: cell line
Association: gene-cell line associations by copy number variation of gene across cell lines
Measurement: copy number variation by microarray

Low copy number (1):
EEF1DP3
